Organism: Escherichia coli K-12
Source: Gene Ontology annotations
Aspect: molecular function
Evidence codes: IDA direct assay; IEA electronic annotation

Genes annotated directly (2):
- fadD (long-chain-fatty-acid--CoA ligase): enables, IEA
- fadK (medium-chain-fatty-acid--CoA ligase): enables, IDA PMID:15213221; IEA

GO term: medium-chain fatty acid-CoA ligase activity
Catalysis of the reaction: a medium-chain fatty acid + ATP + CoA = a medium-chain fatty acyl-CoA + AMP + diphosphate. A medium-chain fatty acid has an aliphatic tail containing 6 to 12 carbons.
Identifier: GO:0031956
Synonyms: medium-chain fatty-acid-CoA ligase activity; medium-chain-fatty-acid-CoA ligase activity
Parent terms: is a fatty acid-CoA ligase activity
Child terms with annotated genes: decanoate-CoA ligase activity (1)
